GO term: HLA-E specific inhibitory MHC class Ib receptor activity
Species: Canis lupus familiaris
Database: Gene Ontology annotations
Description: Combining with a MHC class Ib molecule of the HLA-A subclass to mediate signaling that inhibits activation of a lymphocyte.
Identifier: GO:0062082
Parent terms: is a inhibitory MHC class Ib receptor activity
Aspect: molecular function
Evidence codes: IBA biological aspect of ancestor; IEA electronic annotation

Genes annotated directly (1):
- KLRD1 (killer cell lectin like receptor D1): enables, IBA; IEA
